PFOCR Pathways 2023
Organism: Homo sapiens
Source: Enrichr
Each entry lists genes read from a pathway figure of a published paper.

PMC4660682 F10: APCS, F8, FOS, AGT, CS
PMC3417062 F7: NF1, PTEN, BRAF, EGFR, RAF1
PMC3417165 F1: RHEB, PTEN, TSC2, TSC1, PDK1, FOXP3
PMC3417348 F8: RYR2, CA1, CAT, CA3, CAPS
PMC2799800 F1: CDK6, CDK5, CDH1, CDK4, CDK2, CDK1, CDC20, SKP2
PMC3418323 F4: GSK3B, STAT3, LIF, NANOG, FGF4
PMC3418714 F1: LYN, SYK, BTK, BLNK, PLCG2, FYN, GRB2
PMC3418714 F2: LYN, BCR, SYK, BTK, BLNK
PMC3418714 F3: LYN, BCR, SYK, BTK, BLNK
PMC6697022 F2: BCR, SYK, TSLP, JAK3, JAK1, JAK2
PMC3418756 F6: CXCL10, LYN, CXCL9, STAT2, FAS, IL10RA, IL2RG
PMC3419804 F1: IRS1, RHEB, PTEN, TSC2, ULK1, TSC1, PDK1
PMC7417632 F7: SFRP2, GSK3B, APC, LRP6, KREMEN2, LRP5, DKK1
PMC3420937 F6: INSR, PTEN, GRB2, EGFR, SOS1
PMC3422444 F2: MLH1, EXO1, MSH6, MSH2, RNF8, PMS2
PMC3422477 F1: ACLY, TIGAR, FASN, ATM, TSC2
PMC3422654 F1: ACSL3, ACSL1, MLYCD, AGPAT3, SLC27A6
PMC3411066 F6: PC, PCX, FAS, GPAT2, GPAT4, GPAT3, LPA
PMC3425519 F2: RET, PTEN, BRAF, GRB2, MTOR
PMC7535936 SF5 1: SMAD2, SMAD4, GDF1, GDF3, FOXH1, NODAL
PMC3425953 F1: CRP, GSK3B, APC, LRP6, LRP5
PMC3809585 F2: SOCS3, SOCS1, STAT1, CRK, GRB2
PMC3426490 F2: CD40, IL6, TIRAP, FADD, GLA, TAB2, CD14, TLR3
PMC3426550 F6: TG, PC, CSH1, PGP, IRS4
PMC3426818 F5: IL17A, IL1B, SP1, MUC5B, ERBB2, ERBB3
PMC7140716 F1: XIAP, TRADD, BCL2, FADD, TRAF2, BID
PMC3427269 F1: SRC, IL6, STAT3, KRAS, AGER, JAK1
PMC3427885 F4: F8, TESK1, PTEN, RHD, MTOR, EPOR
PMC3428377 F3: JUND, WNT11, JUN, PI3, ADORA1
PMC3428657 F1: SOCS3, GHR, IRS1, LEPR, IGF1
PMC3429121 F2: GDA, GMPR, GMPS, ASL, ADSS2, ADO, APRT
PMC3675380 F2: CD86, GSK3B, APC, CD80, BCL10, CD28, PDK1, MALT1
PMC3429771 F5: BMP4, BMP2, H2-M3, FGF2, HLA-G, BMP7
PMC4702319 F1: GSK3B, APC, TEF, CDH1, LRP6
PMC3430210 F1: DIABLO, XIAP, BAX, FADD, BID
PMC3430547 F4: NPR1, NPR2, NPR3, MAF1, MKS1
PMC3431500 F1: RHEB, PTEN, TSC2, TSC1, PDK1, MTOR
PMC3431627 F7: NRAS, PDGFRB, BRAF, KRAS, FGFR3, IGF1R
PMC3361329 F2: XIAP, TRADD, BAX, FADD, TRAF2, ITCH
PMC3432059 F6: SMAD3, SIAH1, APC, ROCK2, STOM, NLK, CER1
